16707422-tableS1b
Homo sapiens, Harmonizome dataset GeneSigDB Published Gene Signatures

Study: PMID:16707422
Link: http://genesigdb.org/genesigdb/signaturedetail.jsp?signatureId=16707422-tableS1b
Set type: PubMedID
Association: gene-PubMedID associations by PubMedID of publication reporting gene signature
Measurement: association by data aggregation

Genes (46):
ACAP3 ATP2B1 BARD1 CAMK2N1 CCNE2 CCNG2 CCNH CREBZF DGKH DNAJC12 DSEL EDN2 EGLN3 ELF3 GALNT3 GATA2 GNGT1 ID3 IRF2BPL JAKMIP1 LIAS LRRN1 MANEA MAPRE2 MID1
MPLKIP MYB MYRIP NDN NFKB1 PIK3R1 PPP2R2A PPP4C PRKD1 RALB RGS10 RNF19A SLCO2A1 SNRK ST3GAL1 STBD1 SYTL2 TNPO3 TP53INP1 TRIP6 TRPS1
